Organism: Homo sapiens
Source: Harmonizome dataset HMDB Metabolites of Enzymes
Set type: metabolite
Association: protein-metabolite associations by manual literature curation
Measurement: association by literature curation

Genes (34):
APOA1, APOA4, APOA5, APOB, APOC3, APOE, CD36, CEL, CES1, CETP, CPT1A, CPT1B, CPT2, DGAT1, DGAT2, LIPA, LIPC, LIPE, LIPF, LIPG, LPL, MGLL, MOGAT1, MOGAT2, MOGAT3,
MTTP, P4HB, PLB1, PNLIP, PNLIPRP1, PNLIPRP2, PNPLA3, PNPLA4, SLC27A1

Gene list: TG(20:2n6/18:3(9Z,12Z,15Z)/o-18:0)
Link: http://www.hmdb.ca/metabolites/HMDB53575
